Gene signatures from one study
Organism: Homo sapiens
Source: MSigDB 2026.2.Hs, chemical and genetic perturbations
Publication: Torchia EC et al., PMID 17875932

EWS/FLI-1 is a chimeric oncogene generated by chromosomal translocation in Ewing tumors, a family of poorly differentiated pediatric tumors arising predominantly in bone but also in soft tissue. The fusion gene combines sequences encoding a strong transactivating domain from the EWS protein with the DNA binding domain of FLI-1, an ETS transcription factor. A related fusion, TLS/ERG, has been found in myeloid leukemia. To determine EWS/FLI-1 function in vivo, we engineered mice with Cre-inducible expression of EWS/FLI-1 from the ubiquitous Rosa26 locus. When crossed with Mx1-cre mice, Cre-mediated activation of EWS/FLI-1 resulted in the rapid development of myeloid/erythroid leukemia characterized by expansion of primitive mononuclear cells causing hepatomegaly, splenomegaly, severe anemia, and death. The disease could be transplanted serially into naïve recipients. Gene expression profiles of primary and transplanted animals were highly similar, suggesting that activation of EWS/FLI-1 was the primary event leading to disease in this model. The Cre-inducible EWS/FLI-1 mouse provides a novel model system to study the contribution of this oncogene to malignant disease in vivo.

TORCHIA_TARGETS_OF_EWSR1_FLI1_FUSION_DN
Genes down-regulated in leukemic progenitor cells expressing activated fusion of ESWR1 and FLI1 compared to normal hematopoetic progenitors. Source: Table 4S: Ratio < -1. Study organism: Mus musculus.
324 genes: PHPT1, TSPAN6, SVIL, GGTA1, KLHL5, LRMDA, TM6SF1, SOX4, MIF, RALGPS2, NAB1, NCF2, HLF, TSPAN3, ZC2HC1A, NISCH, CRLF3, PDXK, PDXP, SLC7A6, CDC14A, IQGAP2, BBS12, ITGB3, LATS2, PSMB9, ANGPT1, NLRC5, ITPR1, LMO4, PF4, BRCA2, MEI4, CPQ, SAPCD2, RSAD1, BCR, REPIN1, MARCKSL1, SUSD2, TMSB10, SDC1, EGFL7, NQO2, CCNYL1, PNPO, NEDD4L, PHGDH, PBX1, SKIL, TMEM237, NUBPL, CCND1, BRPF3, SMCO4, DOCK9, SIGLEC5, TRIB2, ADGRG3, RASSF5, MAGI3, CNN3, BEX1, OAF, ITPRID2, RAPGEF2, ADAMTS20, ARHGAP30, GNG12, KCTD14, ITM2A, DNMT3A, HESX1, NDST1, MATCAP2, MMD, RGS18, KHDRBS3, RUNX3, LHFPL2, IFTAP, SGPL1, TNS3, SATB1, RALB, CCDC122, SYK, BEX4, THUMPD3-AS1, RNF144A, DOCK2, GGH, SLC25A13, PDE4B, GJB2, MYCN, PITPNM2, L3MBTL3, CTDSPL, ZNF518B, DOCK10, SELL, SMO, ZNF704, TGIF2, FKBP5, SQOR, HOOK1, UBE2D1, KRT10, PDLIM1, LRCH1, MAN2A2, IFNGR1, ADGRA3, CCDC91, ACOT7, TDRKH, PXYLP1, SLC4A7, GTF2IRD1, CDC42EP3, SLC25A4, CDIP1, ARHGAP15, LRRC8D, CRYL1, GMFG, F5, SEPTIN4, CNTLN, CDYL2, RGCC, CD81, ELL2, NKG7, MOB3A, PM20D2, CAVIN2, GSTT2, CTPS2, KLHL22, NR3C1, SPRED1, IGFBP4, SETMAR, ENC1, PDIA2, CMTM7, AQP11, LTBP1, FYN, BAMBI, AGPAT2, ARPC1B, PRSS50, EMB, MAOA, CPNE3, FCHSD2, CHM, SELPLG, NUDT12, GCNT2, ZNF22, ZSCAN18, PRRG4, SLC68A1, SH3TC2, IFI16, GP1BB, NCKAP1L, CIMAP1B, PLXNC1, PTPN3, SMIM13, PSMB8, TOP1MT, LCP1, CENPW, TNFRSF13B, N4BP2L1, CD34, RERE, JCAD, CTSC, IFT81, IGF2BP3, EPB41L2, EIF4E3, SYDE2, CCDC69, LYPLAL1, MFSD6, PRTN3, RCSD1, TUFT1, ARF3, DNAJC4, MACROH2A1, PDGFD, PTGR1, CAPG, TTC8, SCMH1, POLD3, RHOBTB3, ATXN10, PDIA5, PAK1, TRAF3, SLAIN1, SMYD3, ZFP2, CMA1, DCUN1D4, LST1, CD27, CEP68, ATP8B4, TYROBP, CBL, SLC39A8, STAP1, PLCB4, LIMD2, RMDN2, KCTD12, PTPRC, DNMT3B, BCL2L15, HK2, RPS6KA6, TJP2, ZFTA, GIMAP6, KCTD1, PTPN14, SEPTIN6, DUSP2, MPZL1, CTBP2, PARD6G, PTPRCAP, ZNF496, ZNF878, LGALS1, HPCAL1, PER2, TGFBR3, MAP4K4, GLUD1, SHMT1, RCN1, MYCT1, HOXA9, CYFIP2, VIM, GSTM5, ALOX12, HOMER2, DACH2, ENDOG, GK5, PTPRS, SOCS5, PDE3B, PDE5A, CNN2, ACAP1, NCK2, HMGA2, KYAT3, OXCT1, SEPTIN11, TRIM14, TGM2, CELF2, KCNAB2, TASL, TPK1, MEIS1, FGFBP3, PTPN18, PLP2, LIPA, PLPP2, PPP1R9A, ARRDC4, SLC38A1, ZNF250, SLC6A13, GRB10, F13A1, SCML2, UBE2E2, TPD52, ITGAL, WWC2, CCL15, GALNT7, IL31RA, PRKD3, ADGRL2, FKBP1A, PANX1, LRRC56, CLEC1B, KIFAP3, POLR3G, GPR171, HLA-DMA, PLAC8, PLXNA2, TRAF3IP2-AS1, OOSP2, DENND11, WIPF1, BCKDHB, H1-0, RGS19, FUCA2, LCLAT1, ATXN1

TORCHIA_TARGETS_OF_EWSR1_FLI1_FUSION_TOP20_DN
Top 20 down-regulated genes in leukemic progenitor cells expressing activated fusion of ESWR1 and FLI1 compared to normal hematopoetic progenitors. Source: Table 5: Ratio < 0. Study organism: Mus musculus.
18 genes: SLC6A13, SMO, DOCK10, GRB10, LGALS1, PHGDH, TMSB10, TGM2, PRKD3, HOXA9, CD81, CNN3, SOX4, CDC42EP3, PF4, PTGR1, ARHGAP15, GALNT7

TORCHIA_TARGETS_OF_EWSR1_FLI1_FUSION_TOP20_UP
Top 20 up-regulated genes in leukemic progenitor cells expressing activated fusion of ESWR1 and FLI1 compared to normal hematopoetic progenitors. Source: Table 5: Ratio > 0. Study organism: Mus musculus.
19 genes: ALOX5, APOE, CA8, CDA, CPNE5, CPNE7, EPS8, FAM174B, FMO1, GDA, HMGCS2, MEST, NRIP3, NUDT11, PHLDA2, SERPINB2, SLAMF1, SLC6A20, ZNF185

TORCHIA_TARGETS_OF_EWSR1_FLI1_FUSION_UP
Genes up-regulated in leukemic progenitor cells expressing activated fusion of ESWR1 and FLI1 compared to normal hematopoetic progenitors. Source: Table 4S: Ratio > 1. Study organism: Mus musculus.
271 genes: C11orf65, TRIM26, P2RX1, ARL2BP, GRK6, MPPED2, ZFYVE16, CREM, KDM7A, SMIM3, SLC25A11, CDKN2B, FGD6, TMPRSS6, RNF227, ADCY9, PC, PPM1E, HOMER1, CD59, SLAMF1, CTTN, ST8SIA4, ATXN7L1, MOB1B, SCHIP1, OTUB2, MAVS, NRIP3, TSC22D3, CISH, BBC3, GPR150, MTCL2, MACROD2, TSPAN32, CLCA3P, PRKCE, ACAT1, KLRG1, UNC5CL, TENT5A, DERL1, GPX2, CDKN2C, PON3, PTGER3, RSU1, NUDT11, ENPP5, BBX, MVD, HOMER3, PDLIM5, SLC48A1, SERPINB9, YPEL5, TTC23, FRY, TRIM47, IL18R1, MTMR12, DIAPH1, HHEX, APOA1, TJP1, ATP2A3, SLC6A20, SAMTOR, SERGEF, NOL4L, TMEM62, RUSC1, MOB3C, FMO1, ITGB7, GNA14, ANKRD9, TMEM64, PGM2L1, NXF3, SOWAHA, FERMT3, TMEM184A, KDM5B, BOLL, MAPT, C16orf54, SERPINB2, ID2, SERPINB6, VOPP1, HMGCS2, VSIG10, DOCK11, TSPOAP1, PCYT1B, UGT8, CAP2, TMEM9B, FNBP1L, LDHC, TNFRSF18, ACADSB, ZMAT3, ANKRD27, DCXR, HEY2, LYRM9, ZDHHC9, YPEL2, NBEA, KIAA0040, CD5L, TECPR2, GSDMA, FOLR1, IFFO1, ORAI2, TMEM26, BAZ2B, OPTN, ZMIZ1, PLEK2, DDIT4, TNNI3, PBX3, MST1, GRTP1, GRN, ALOX5, SRXN1, STIM2, PGAP6, TGFA, CASTOR1, TLE3, MEAK7, RBL2, XKR6, RAB11A, KLHL6, PXMP4, SLC43A1, DIP2C, S100A13, PLXDC1, TMCC3, NT5C3A, SPHK1, POPDC2, RAB27B, RCBTB2, NIBAN2, CCDC186, CYTIP, GNB4, NFIC, GPCPD1, PYGL, PITPNM1, FUOM, TAF9B, TMED8, EEIG2, FAM174B, PGAP4, ST6GALNAC3, TTC39B, TSC22D2, ASB1, DUSP10, AKT3, IL33R, CAMK1D, FAAH, PAFAH2, PCDH7, WDR7, CA8, SLC35D2, ICAM2, NFE2, GRB2, PTPRJ, CDC42EP5, ZNF185, PKP3, STX7, HSD3B7, TBCEL, PRKCH, MGAT5, MXD4, BCAS3, TG, GDF3, SLC45A3, CDA, CPLX2, LYST, GNA15, SHANK3, RUNX1, SGK3, NMNAT2, GP5, MEST, CPNE5, ALDH5A1, ERO1B, LPAR6, DCLK2, ELDR, TRIM10, APOE, RGL1, ARL4D, ARHGEF2, NEAT1, CACNA1C, SP100, PLSCR4, GSPT2, GOLPH3, APOBEC1, KLF6, ZNF324B, RFK, GDA, CPT1C, PRXL2A, MARS2, PHF21A, BEX4, IBSP, C1QTNF4, PPP1R13B, DEF6, TOM1L1, FDFT1, EMP3, LTC4S, GRK5, PRKCQ, CA13, MR1, F2R, CPNE7, EEIG1, SAMD13, ARSA, CMAHP, DNAJA4, RSPRY1, DENND2C, C3orf80, FRMD4A, ACVR1B, PHLDA2, NCOA3, ARAP2, VCAM1, GRAMD2B, AREL1, CMAS, GNAQ, MARCHF3, COL5A1, EPS8, NAGLU
